Disease: Hypoglycemia
Species: Homo sapiens
Database: DisGeNET, curated associations
UMLS: C0020615
Class: Disease or Syndrome

Associated genes (11):
- IGF2 (insulin like growth factor 2): score 0.40; CTD; 1 papers
- SERAC1 (serine active site containing 1): score 0.40; GENOMICS_ENGLAND; 1 papers
- HNF1A (HNF1 homeobox A): score 0.37; CTD; 1 papers
- INS (insulin): score 0.36; CTD; 7 papers
- IL1B (interleukin 1 beta): score 0.32; CTD; 1 papers
- TNF (tumor necrosis factor): score 0.31; CTD; 1 papers
- CACNA1C (calcium voltage-gated channel subunit alpha1 C): score 0.30; CTD; 1 papers
- GSR (glutathione-disulfide reductase): score 0.30; CTD; 1 papers
- SERPINA1 (serpin family A member 1): score 0.30; CTD; 1 papers
- PPARA (peroxisome proliferator activated receptor alpha): score 0.30; CTD; 1 papers
- SOD2 (superoxide dismutase 2): score 0.30; CTD; 1 papers
